Pathway: caffeine pharmacokinetics pathway
Species: Rattus norvegicus
Database: Rat Genome Database Pathway Ontology annotations
Description: The pathway of processing - absorption, distribution, metabolism or elimination - of caffeine, a widely used stimulant of the central nervous system. Genetic variations can result in changes in the availability of the drug.
Identifier: PW:0002318
Parent terms: is a caffeine drug pathway
Evidence codes: ISO sequence orthology

Genes annotated directly: ISO from SMPDB (6):
- Cyp1a2 (cytochrome P450, family 1, subfamily a, polypeptide 2)
- Cyp2c79 (cytochrome P450, family 2, subfamily c, polypeptide 79)
- Cyp2e1 (cytochrome P450, family 2, subfamily e, polypeptide 1)
- Cyp3a2 (cytochrome P450, family 3, subfamily a, polypeptide 2)
- Nat2 (N-acetyltransferase 2)
- Xdh (xanthine dehydrogenase)
